threonine synthase activity
Aspergillus nidulans FGSC A4, Gene Ontology annotations

Catalysis of the reaction: O-phospho-L-homoserine + H2O = L-threonine + phosphate.

Identifier: GO:0004795
Parent terms: is a carbon-oxygen lyase activity, acting on phosphates
Aspect: molecular function
Evidence codes: IBA biological aspect of ancestor; IEA electronic annotation

Genes annotated directly (1):
- ANIA_03031 (threonine synthase THR4): enables, IBA; IEA
